essential tremor 4
Caenorhabditis elegans, Alliance of Genome Resources disease annotations

An essential tremor that has material basis in heterozygous mutation in FUS on chromosome 16p11.2.

Identifier: DOID:0111431
Synonyms: ETM4; hereditary essential tremor 4
Parent terms: is a autosomal dominant disease; is a essential tremor
Evidence codes: IEA electronic annotation

Associated genes (1):
- fust-1 (RNA-binding protein FUS): implicated via orthology, IEA based on FUS (Hsa)
